Organism: Danio rerio
Source: FishEnrichr library GO Biological Process 2018
Set type: genes annotated to a Gene Ontology biological process

Genes (12):
- chata (choline O-acetyltransferase a)
- dagla (diacylglycerol lipase, alpha)
- daglb (diacylglycerol lipase, beta)
- dbh (dopamine beta-hydroxylase (dopamine beta-monooxygenase))
- gad1b (glutamate decarboxylase 1b)
- gad2 (glutamate decarboxylase 2)
- LOC101884918
- LOC799259 (high-affinity choline transporter 1)
- moxd1 (monooxygenase, DBH-like 1)
- moxd1l (monooxygenase, DBH-like 1, like)
- slc44a4 (solute carrier family 44 member 4)
- slc5a7a (solute carrier family 5 member 7a)

Gene set: neurotransmitter biosynthetic process (GO:0042136)
